GO term: negative regulation of adenylate cyclase-activating G protein-coupled receptor signaling pathway
Species: Rattus norvegicus
Database: Gene Ontology annotations
Description: Any process that stops, prevents or reduces the frequency, rate or extent of an adenylate cyclase-activating G protein-coupled receptor signaling pathway.
Identifier: GO:0106072
Synonyms: negative regulation of adenylate cyclase-activating G-protein coupled receptor signaling pathway
Parent terms: is a negative regulation of G protein-coupled receptor signaling pathway; is a regulation of adenylate cyclase-activating G protein-coupled receptor signaling pathway
Regulates: negatively regulates adenylate cyclase-activating G protein-coupled receptor signaling pathway
Child terms with annotated genes: negative regulation of adenylate cyclase-activating adrenergic receptor signaling pathway (5)
Aspect: biological process
Evidence codes: IDA direct assay; IEA electronic annotation; IMP mutant phenotype; ISO sequence orthology; ISS sequence or structural similarity

Genes annotated directly (8):
- Grk2 (G protein-coupled receptor kinase 2): involved in, IMP PMID:30075183
- Grk5 (G protein-coupled receptor kinase 5): involved in, IMP PMID:30075183
- Mgrn1 (mahogunin ring finger 1): involved in, ISS; ISO
- Mir30e (microRNA 30e): involved in, IDA (occurs in cardiac myoblast; part of regulation of cardiac muscle contraction) PMID:25950484
- Oprl1 (opioid related nociceptin receptor 1): involved in, IDA PMID:15748148
- Oprm1 (opioid receptor, mu 1): involved in, IDA PMID:15748148
- Ptger3 (prostaglandin E receptor 3): involved in, IMP PMID:9013884
- Sstr4 (somatostatin receptor 4): involved in, IDA PMID:8175684

Genes annotated directly: involved in, IEA; ISO (4):
Pde3a, Mrap2, Agrp, Aplp1

Genes annotated directly: involved in, ISO (4):
- Asip (agouti signaling protein)
- Mrap (melanocortin 2 receptor accessory protein)
- Pde2a (phosphodiesterase 2A)
- Pde4d (phosphodiesterase 4D)

Further genes annotated to more specific terms (5):
- Arrdc3 (arrestin domain containing 3)
- Atp2b4 (ATPase plasma membrane Ca2+ transporting 4)
- Crtc3 (CREB regulated transcription coactivator 3)
- Gnai2 (G protein subunit alpha i2)
- Pde4b (phosphodiesterase 4B)
